Organism: Homo sapiens
Source: Harmonizome dataset GO Biological Process Annotations 2023
Set type: biological process
Association: gene-biological process associations from curated gene annotations
Measurement: association by literature curation

Genes (10):
BATF, BATF2, BATF3, CAMK4, CSF2, DCSTAMP, DHRS2, IL4, TGFBR2, UBD

Gene set: myeloid dendritic cell differentiation
The process in which a monocyte acquires the specialized features of a dendritic cell, an immunocompetent cell of the lymphoid and hemopoietic systems and skin. (Gene Ontology, GO_0043011)
Link: http://amigo.geneontology.org/amigo/term/GO_0043011
